polycythemia due to hypoxia
Danio rerio, Alliance of Genome Resources disease annotations

Identifier: DOID:2835
Parent terms: is a acquired polycythemia
Evidence codes: IEA electronic annotation

Associated genes (1):
- snx16 (sorting nexin 16): implicated via orthology, IEA based on Snx16 (Dme)
